Organism: Mus musculus
Source: miEAA, NPInter mature

microRNAs (13):
mmu-miR-15a-3p, mmu-miR-15b-3p, mmu-miR-16-1-3p, mmu-miR-18a-3p, mmu-miR-18b-5p, mmu-miR-1907, mmu-miR-195a-5p, mmu-miR-195b, mmu-miR-322-3p, mmu-miR-497a-5p, mmu-miR-6342, mmu-miR-6353, mmu-miR-6419

microRNA set: Cacna2d4
